Craniosynostosis, Boston type
Homo sapiens, Orphanet rare diseases and associated genes

Craniosynostosis, Boston type is a form of syndromic craniosynostosis, characterized by a highly variable craniosynostosis with frontal bossing, turribrachycephaly and cloverleaf skull anomaly. Hypoplasia of the supraorbital ridges, cleft palate, extra teeth and limb anomalies (triphalangeal thumb, 3-4 syndactyly of the hands, a short first metatarsal, middle phalangeal agenesis in the feet) have also been described. Associated problems include headache, poor vision, and seizures. Intelligence is normal.

Identifier: ORPHA:1541
Parent terms: is a Syndromic craniosynostosis

Associated genes (1):
- MSX2 (msh homeobox 2): disease-causing germline mutation(s), PMID:23918290 PMID:23949913
